Fibroid Tumor
Homo sapiens, Harmonizome dataset DisGeNET Gene-Disease Associations

Link: https://www.disgenet.org/browser/0/1/0/C0023267
Set type: disease
Association: gene-disease associations curated from genetic association studies
Measurement: genetic association by data aggregation from genome-wide association and other genetic association studies

Genes (383):
IGFBP1, ERCC2, CYP4F3, FMOD, LTBP2, KRAS, MPO, PCNA, XRCC4, OGG1, BCL6, INHBA, ALK, PIK3CG, GSTM1, ABI2, CA2, KIT, EFNA4, SDS, GRB2, RXFP1, EGR2, HMGN2, CXCL8,
RFTN1, CDKN1B, MED12, TGFB3, PIK3CB, MMRN1, FN1, ACTG1, HSPA1B, EBI3, FERMT2, TNFSF10, ETS1, COL4A6, CCND1, PGR, TAC1, GTF2H1, SYP, SEC62, CDKN2A, SMTN, ANGPT1, MAGEC3, POTEF,
BMP2, THBS1, DRD1, CDH1, VEGFA, BET1L, TP53, ERBB3, EPO, AKR1B1, SRC, PPP4C, CSF2, IL18R1, SMAD7, PRL, SLC27A6, REST, POU5F1, HMGA2, RBP1, ATG7, COL3A1, MVP, GRIA2,
CYP19A1, MEN1, SPINT1, FH, TEK, MUC16, HDAC8, AGRP, NCOR1, PCP4, SFRP4, SOX2, DLEC1, PSMB9, MYC, TIE1, XRCC1, DNMT3A, PLD5, AGTR2, OSCP1, MCL1, NACC1, HOXA11, SLC7A8,
CYP1A1, DFFB, OXTR, PCDH11X, INSR, IKBKB, SNIP1, TP63, VWF, IGF1R, ERBB2, NLRC5, SHH, GGCT, SARDH, HCAR2, SNURF, EDN1, CD44, PDCD1LG2, ANO1, TP53BP1, TKTL1, GAPDH, LEP,
ESR2, THBS2, FERMT3, ATAD1, PRLHR, FGF1, TAC3, MME, PEBP1, RECK, ESR1, BAX, ITGB1, ARTN, IFNA13, SDHB, PTCH1, FBLN1, DST, MYLK, NOS3, NES, XRCC3, DAPK1, ALDH1A1,
IL1RN, CDKN1A, FZD2, CD274, KAT6B, FGFR3, CCNG1, ANGPT2, KLF4, TFAP2C, TET3, IGF2, COL1A1, BCL2, EZH2, LAMB1, TSC1, ITGA2, IGF1, HSPA1A, GNRH1, LGALS3, PPARG, NTS, F3,
TXN, SMAD2, CHST3, GPER1, DFFA, SMAD4, FOXO3, EGFR, HOXA10, CR2, TBPL2, NR4A3, CCND2, ANGPT4, CUX1, CYP1B1, TACR1, PAEP, TACR2, SPINT2, CYP2B6, EDEM2, IL4, ITGAV, WNT5B,
PPIG, COMT, APEX1, DEPDC5, IGFBP2, FOXP1, GRM2, GJA1, RXRA, SFRP1, SNRPN, CCL2, MAP2, ATN1, ACE, FGR, KLF11, SERTM2, S100A11, WNT7A, ATF7IP, CD24, PTEN, SLC27A1, DHCR24,
MDM2, GADL1, IL2, HPGDS, SLC27A4, RXFP2, TACR3, MSTN, SORD, TES, AKAP13, TNF, NCOR2, DRD2, PECAM1, AGO2, SLC5A3, SHBG, KHDRBS1, PARP1, CPN2, PTPN22, PDCD4, SLC2A1, TNRC6B,
BAK1, PDGFRA, PIK3CA, NR3C1, CYP17A1, SLC2A4, ARNT, EGR1, NFAT5, GNRH2, XPC, CCN5, MMP1, IL1B, TIMP2, DNMT1, SERPINE1, ATF3, IFITM1, NCOA1, NGF, PTGS2, DNAJB7, IL18, CXCR1,
PGAM1, KANSL1, HIF1A, IGFBP3, HPGD, LAT2, FGFR1, VCAN, AHR, PLXNA2, PIK3CD, FAM9A, DPT, MMP2, CPN1, ADGRV1, CCN1, NCOA2, AKT3, EWSR1, PRLR, WASF3, MTOR, PBX3, MKI67,
NEUROG1, TNC, S100A4, EPHB2, SATB1, PLAG1, ACP1, TERT, DCTN4, AZIN2, EDNRB, IFI27, NANOG, SMN2, CAV1, TGFB1, TNFSF9, TGFBR1, RAD51B, MAPK1, HRAS, FGF2, ACTB, ADAMTS15, SQSTM1,
CD6, MSH2, TET1, KRT19, MED8, AKT2, GHR, PLIN2, MEST, IFNA1, BECN1, EFEMP1, MT-CO2, CTNNB1, FBN1, SMAD3, CDK2, HDAC6, HSD17B2, SALL1, EGF, GLI1, TSC2, PLP1, EBP,
FST, CALD1, POTEM, PTHLH, COL4A5, SLC7A5, DBI, SLC3A2, CD34, NUP62, GH1, EDNRA, CASP3, SMUG1, IGFBP7, PTTG1, LTBP1, GNRHR, AR, SMARCB1, YWHAG, ADAMTS4, CCN2, STK11, CTSL,
CEBPB, SPIN1, SMN1, DES, IL6, TRIM27, ADCY10, PLAAT4
